KP-4
Homo sapiens, Harmonizome dataset COSMIC Cell Line Gene Mutation Profiles

A immortal human cell line cell that has the characteristics: Pancreatic ductal cell carcinoma. Mother cell line of KP4-1, -2, and -3. (Cell Line Ontology, CLO_0050109)

Set type: cell line
Association: gene-cell line associations by mutation of gene in cell line
Measurement: gene mutation by data aggregation

Genes (439):
AASDHPPT, ABCB5, ABCG5, ABLIM1, ACCS, ACLY, ACTL7B, ACTR5, ADAMTS17, ADAMTS5, ADAP2, ADAT1, ADGRB1, ADGRF2P, ADRB1, AFF2, AGBL4, AGL, AGPAT5, AHR, AKAP3, AMBRA1, AMOTL2, ANKIB1, ANO10,
ANP32CP, ANXA7, APAF1, API5, AQP5, AQP9, ARAP2, AREL1, ARFGEF1, ARHGAP35, ARHGDIG, ARMC3, ASPG, ASTN1, ATP10A, ATP1A2, ATP8B2, ATXN7L1, ATXN7L2, BCL9L, BET1L, BIRC6, BLTP1, BOC, BSN,
BTN2A1, C8B, CABIN1, CACNA1E, CAPN15, CAPN9, CASK, CCDC146, CCDC163, CCDC40, CCDC74B, CCDC86, CCKBR, CCNJL, CCR4, CCSAP, CD164, CD244, CD46, CDC23, CDC6, CDH1, CDH7, CFAP46, CFAP65,
CFAP97, CHD5, CHGB, CHP2, CHST10, CKMT1B, CLOCK, CLSTN2, CNTLN, CNTN5, CNTNAP2, COL18A1, COL6A1, COLEC11, COLEC12, COMMD2, COQ2, COX15, CPEB4, CPN1, CPS1, CPSF1, CRYBG2, CST11, CXCL8,
CYB5R1, CYFIP2, CYP2C9, CYP2F1, CYTIP, DAAM2, DAPK1, DCAF10, DCAF6, DDX46, DENND2A, DICER1, DNAH17, DNAH5, DNMT3B, DOK1, DOP1A, DRC1, DRD2, DUXA, DZANK1, ECD, EGFL8, EGFLAM, EHMT2,
EIF4G1, EIPR1, ELMO2, ELOVL5, ENOX2, ENTREP3, EPB41L4A, EPPK1, EVC, EVPL, EXOC4, EZH2, FAM162B, FAM180B, FAM47B, FANCI, FAT3, FBN3, FCRL2, FLG, FMO4, FN1, FREM3, FRG2C, FSTL5,
GAB1, GBA1, GDF10, GEMIN4, GH1, GJA4, GLRX, GMIP, GNS, GOLGA3, GORAB, GPNMB, GRIK5, GSK3A, GUCY1A1, H3C2, HAND1, HECW2, HEG1, HELB, HNRNPA2B1, HOXA13, HOXA9, HSPG2, HTR2B,
HYDIN, IGHV1OR21-1, IGSF10, IGSF3, IKZF3, IL10RA, IL17RB, IL1RAPL2, INA, INPP5K, IRF1, ITGA2B, ITGA7, ITPRID2, ITSN1, JADE2, KCNB1, KCNJ10, KCNMB2, KCTD15, KDM4A, KEL, KIF24, KIF27, KIFC1,
KLHL5, KMT2C, KMT2D, KRAS, KRT24, KRTAP5-4, LAMA3, LARP4B, LARP7, LCTL, LGI2, LGR6, LILRB2, LIN28A, LINC00336, LIPG, LIPH, LMCD1, LPA, LPIN1, LRFN2, LRP2, LRP5, LYPD6B, MACF1,
MANBA, MARVELD2, MAST4, MATN2, MEPCE, MICAL1, MKNK2, MMP12, MNS1, MORN1, MOV10, MREG, MRFAP1, MROH7, MRTO4, MTNR1A, MTSS2, MTUS1, MUC12, MUC17, MUC2, MUC21, MXI1, MYO18A, MYO18B,
MYO3A, MYO5B, MYOG, NAV2, NCOA3, NFATC2, NGRN, NLRP14, NOC3L, NOP14, NOS2, NPEPL1, NPY2R, NT5C1B, NUP37, OBP2B, OBSCN, OCA2, OR13A1, OR13C5, OR1D2, OR2T6, OR2Y1, OR4C15, OR5T3,
OR6K6, OS9, OXTR, PABPC4, PADI4, PAG1, PARS2, PCDHB7, PCDHGA10, PCDHGB1, PCNX1, PDGFRB, PDILT, PEPD, PHOX2B, PHRF1, PI4K2B, PKD1L1, PKHD1L1, PKN3, PKP3, PLA2G4F, PLB1, PLD1, PLXNA2,
POLR3F, PPFIA3, PPFIA4, PPP4R1L, PPP6R2, PPRC1, PPWD1, PRAMEF7, PRKCI, PROM2, PRPF31, PRPF40B, PTCD2, PTCH2, PTPRC, PTPRM, PUS10, PUS7L, RAB25, RACGAP1, RADIL, RASEF, RASSF4, RDH12, RGL4,
RIC1, RIPK4, RNASE12, RNF213, RNF217, ROBO3, RP1, RPL3L, RRP9, RSF1, RUFY4, RXFP2, RYR2, SAMSN1, SCRIB, SDK1, SEMA5B, SERPINA10, SERPINC1, SF1, SHE, SIDT1, SIX6, SLC12A2, SLC13A1,
SLC19A1, SLC22A16, SLC23A2, SLC26A8, SLC2A3, SLC35D4, SLC35G5, SLC37A4, SLC44A5, SLC47A1, SLC6A4, SMARCA5, SMC1B, SNAP91, SNRPA, SP2, SPAG11B, SQLE, ST18, STAB2, SVIL, SYCP3, SYT14, TAB2, TAF5L,
TAOK2, TBCD, TCF4, TEC, TENM2, TENT4B, TFR2, TGFBR3, TGM2, THSD7A, TIAM1, TIE1, TMED2, TMEM186, TMEM201, TMEM204, TNRC18, TOR1AIP1, TRDN, TRIM37, TRIP11, TRIP12, TROAP, TRPC5, TRPC6,
TRPM8, TRRAP, TRUB2, TSHR, TTBK2, TTC27, TTN, TUBE1, TUBG2, TXNDC11, UBA2, UBE2D4, UBE2O, UBE3D, UBR3, UGT2B10, ULK4, USP16, USP31, USP35, VGF, VWA5A, ZC3H3, ZMYND8, ZNF184,
ZNF217, ZNF223, ZNF470, ZNF493, ZNF512B, ZNF513, ZNF561, ZNF669, ZNF749, ZNF831, ZNF860, ZNRF3, ZSWIM6, ZZEF1
